# Aneurysmal subarachnoid hemorrhage

Organism: Homo sapiens
Source: miEAA, MNDR precursor

microRNAs (2):
hsa-mir-324, hsa-mir-132
